# canalicular bile acid transport

Organism: Rattus norvegicus
Source: Gene Ontology annotations
Aspect: biological process
Evidence codes: IBA biological aspect of ancestor; IDA direct assay; IMP mutant phenotype; ISO sequence orthology

Enables the transfer of bile acid from one side of a hepatocyte plasma membrane into a bile canaliculus. Bile canaliculi are the thin tubes formed by hepatocyte membranes. Bile acids are any of a group of steroid carboxylic acids occurring in bile, where they are present as the sodium salts of their amides with glycine or taurine.

Genes annotated directly (6):
- Abcb11 (ATP binding cassette subfamily B member 11): involved in, IMP PMID:20398791; IDA PMID:9545351; IBA; ISO
- Abcc2 (ATP binding cassette subfamily C member 2): involved in, IMP PMID:25547484
- Abcc3 (ATP binding cassette subfamily C member 3): acts upstream of or within, IDA PMID:10362653
- Aqp8 (aquaporin 8): involved in, IDA PMID:11932260
- Aqp9 (aquaporin 9): involved in, IDA PMID:11932260
- Mip (major intrinsic protein of lens fiber): involved in, IDA PMID:11932260

Identifier: GO:0015722
Parent terms: is a bile acid and bile salt transport; is a secretion
